# abnormal vibrissa morphology

Organism: Mus musculus
Source: Mouse Genome Informatics, Mammalian Phenotype annotations of single-gene genotypes

any structural anomaly of the stiff hairs projecting from the face around the nose of most mammals which act as touch receptors

Genes whose perturbation gives this phenotype (102):
- Icam5 (intercellular adhesion molecule 5, telencephalin): Icam5<em1(IMPC)Wtsi>/Icam5<em1(IMPC)Wtsi>
- Tubgcp4 (tubulin, gamma complex component 4): Tubgcp4<em1(IMPC)J>/Tubgcp4<+>
- Atp2b1 (ATPase, Ca++ transporting, plasma membrane 1): Atp2b1<tm1b(KOMP)Wtsi>/Atp2b1<+>
- Arap3 (ArfGAP with RhoGAP domain, ankyrin repeat and PH domain 3): Arap3<em1(IMPC)J>/Arap3<em1(IMPC)J>
- Alg8 (ALG8 alpha-1,3-glucosyltransferase): Alg8<em1(IMPC)J>/Alg8<+>
- Shby: Shby/Shby
- Gtpbp10 (GTP-binding protein 10 (putative)): Gtpbp10<tm1b(KOMP)Mbp>/Gtpbp10<tm1b(KOMP)Mbp>
- Tmem150b (transmembrane protein 150B): Tmem150b<em1(IMPC)Ccpcz>/Tmem150b<em1(IMPC)Ccpcz>
- Gsto2 (glutathione S-transferase omega 2): Gsto2<tm2a(KOMP)Wtsi>/Gsto2<tm2a(KOMP)Wtsi>
- Adam17 (a disintegrin and metallopeptidase domain 17): Adam17<tm1a(EUCOMM)Wtsi>/Adam17<+>
- Clrn1 (clarin 1): Clrn1<tm1.1(KOMP)Vlcg>/Clrn1<tm1.1(KOMP)Vlcg>
- Prss8 (serine protease 8 (prostasin)): Prss8<fr>/Prss8<fr>
- Acadm (acyl-Coenzyme A dehydrogenase, medium chain): Acadm<tm1b(EUCOMM)Hmgu>/Acadm<tm1b(EUCOMM)Hmgu>
- Spatc1 (spermatogenesis and centriole associated 1): Spatc1<em1(IMPC)J>/Spatc1<em1(IMPC)J>
- wam (whiskers amiss): wam/wam PMID:10754100
- Foxn1 (forkhead box N1): Foxn1<nu-2J>/Foxn1<nu-2J>
- Mocs2 (molybdenum cofactor synthesis 2): Mocs2<tm1(KOMP)Vlcg>/Mocs2<tm1(KOMP)Vlcg> PMID:27138983
- Gpr150 (G protein-coupled receptor 150): Gpr150<em1(IMPC)J>/Gpr150<em1(IMPC)J>
- Hephl1 (hephaestin-like 1): Hephl1<cw>/Hephl1<cw> PMID:5911159; Hephl1<cw>/Hephl1<+> PMID:5911159; Hephl1<cw-thd>/Hephl1<cw-thd>
- cpy (crimpy): cpy/cpy
- Kitl (kit ligand): Kitl<Sl>/Kitl<+>
- Rhbdf2 (rhomboid 5 homolog 2): Rhbdf2<em1(IMPC)Wtsi>/Rhbdf2<+>; Rhbdf2<em1(IMPC)Wtsi>/Rhbdf2<em1(IMPC)Wtsi>
- Padi3 (peptidyl arginine deiminase, type III): Padi3<tm1a(KOMP)Wtsi>/Padi3<tm1a(KOMP)Wtsi> PMID:27866708
- Zfp146 (zinc finger protein 146): Zfp146<em1(IMPC)J>/Zfp146<em1(IMPC)J>
- Gsfwnw: Gsfwnw/Gsfwnw<+>
- Otog (otogelin): Otog<em1(IMPC)J>/Otog<em1(IMPC)J>
- Fst (follistatin): Fst<tm1Zuk>/Fst<tm1Zuk> PMID:7885475
- Krt71 (keratin 71): Krt71<Ca-7J>/Krt71<Ca-7J>; Krt71<Ca-7J>/Krt71<+>; Krt71<Ca-8J>/Krt71<Ca-8J>; 1 more
- Spink5 (serine peptidase inhibitor, Kazal type 5): Spink5<tm1Hov>/Spink5<tm1Hov> PMID:15619623
- Anxa6 (annexin A6): Anxa6<tm1a(EUCOMM)Wtsi>/Anxa6<tm1a(EUCOMM)Wtsi>
- Gli3 (GLI-Kruppel family member GLI3): Gli3<Xt-J>/Gli3<Xt-J> PMID:8387379
- Smarcd3 (SWI/SNF related BAF chromatin remodeling complex subunit D3): Smarcd3<em1(IMPC)J>/Smarcd3<+>
- Far (first arch): Far/Far PMID:6662906
- Clca1 (chloride channel accessory 1): Clca1<em2(IMPC)Mbp>/Clca1<em2(IMPC)Mbp>
- Tspan15 (tetraspanin 15): Tspan15<em1(IMPC)Hmgu>/Tspan15<+>
- Furin (furin, paired basic amino acid cleaving enzyme): Furin<tm1b(EUCOMM)Wtsi>/Furin<+>
- Tspan13 (tetraspanin 13): Tspan13<em1(IMPC)Kmpc>/Tspan13<em1(IMPC)Kmpc>
- 1810055G02Rik (RIKEN cDNA 1810055G02 gene): 1810055G02Rik<em1(IMPC)Hmgu>/1810055G02Rik<em1(IMPC)Hmgu>
- Gata3 (GATA binding protein 3): Gata3<jal>/Gata3<jal> PMID:10439272
- Efnb1 (ephrin B1): Efnb1<tm1.1Sor>/Efnb1<+> PMID:16968134
- Rspo1 (R-spondin 1): Rspo1<tm1.1(KOMP)Vlcg>/Rspo1<tm1.1(KOMP)Vlcg>
- Enpp1 (ectonucleotide pyrophosphatase/phosphodiesterase 1): Enpp1<ttw-Ham>/Enpp1<ttw-Ham> PMID:24770645
- Adamtsl4 (ADAMTS-like 4): Adamtsl4<em1(IMPC)J>/Adamtsl4<em1(IMPC)J>
- Noa (Naruto Otsuka atrichia): Noa/Noa<+>
- Loricrin (loricrin cornified envelope precursor protein): Loricrin<tm1.1(KOMP)Vlcg>/Loricrin<+>
- Tuft1 (tuftelin 1): Tuft1<tm1a(KOMP)Wtsi>/Tuft1<tm1a(KOMP)Wtsi>
- Anks4b (ankyrin repeat and sterile alpha motif domain containing 4B): Anks4b<tm2a(EUCOMM)Wtsi>/Anks4b<tm2a(EUCOMM)Wtsi>
- Pigl (phosphatidylinositol glycan anchor biosynthesis, class L): Pigl<tm1b(KOMP)Wtsi>/Pigl<+>
- Trim39 (tripartite motif-containing 39): Trim39<tm1b(EUCOMM)Hmgu>/Trim39<tm1b(EUCOMM)Hmgu>
- Abca8a (ATP-binding cassette, sub-family A member 8a): Abca8a<em1(IMPC)J>/Abca8a<em1(IMPC)J>
- Lrp4 (low density lipoprotein receptor-related protein 4): Lrp4<mitt>/Lrp4<mitt> PMID:17119023; Lrp4<mte>/Lrp4<mte> PMID:17119023
- Ripk4 (receptor-interacting serine-threonine kinase 4): Ripk4<tm1Pmh>/Ripk4<tm1Pmh> PMID:12194825
- Slc4a1ap (solute carrier family 4 (anion exchanger), member 1, adaptor protein): Slc4a1ap<em1(IMPC)J>/Slc4a1ap<em1(IMPC)J>
- Chst8 (carbohydrate sulfotransferase 8): Chst8<tm1b(KOMP)Mbp>/Chst8<tm1b(KOMP)Mbp>
- Bap1 (Brca1 associated protein 1): Bap1<tm1a(EUCOMM)Hmgu>/Bap1<+>
- Egfr (epidermal growth factor receptor): Egfr<wa2>/Egfr<wa2> PMID:8125255; Egfr<Wa5>/Egfr<+> PMID:11929848; Egfr<tm1Wag>/Egfr<tm1Wag> PMID:7618085
- Pdzd8 (PDZ domain containing 8): Pdzd8<tm1b(EUCOMM)Wtsi>/Pdzd8<tm1b(EUCOMM)Wtsi>
- Alkbh1 (alkB homolog 1, histone H2A dioxygenase): Alkbh1<tm1b(EUCOMM)Hmgu>/Alkbh1<+>
- Abcb6 (ATP-binding cassette, sub-family B member 6): Abcb6<tm1a(KOMP)Wtsi>/Abcb6<tm1a(KOMP)Wtsi>
- Hr (Hr, lysine demethylase and nuclear receptor corepressor): Hr<rhsl>/Hr<rhsl>; Hr<Hp>/Hr<Hp> PMID:19513791; Hr<Hp>/Hr<+> PMID:19513791; 3 more
- Dlx6 (distal-less homeobox 6): Dlx5/Dlx6<tm1Levi>/Dlx5/Dlx6<tm1Levi> PMID:12434331
- Ovol1 (ovo like zinc finger 1): Ovol1<tm1b(KOMP)Wtsi>/Ovol1<+>
- Sp5 (trans-acting transcription factor 5): Sp5<tm1b(KOMP)Wtsi>/Sp5<tm1b(KOMP)Wtsi>
- Sgk3 (serum/glucocorticoid regulated kinase 3): Sgk3<fz-2J>/Sgk3<fz-2J>; Sgk3<fz-4J>/Sgk3<fz-4J>
- Vamp3 (vesicle-associated membrane protein 3): Vamp3<tm2b(EUCOMM)Wtsi>/Vamp3<tm2b(EUCOMM)Wtsi>
- Gp6 (glycoprotein 6 platelet): Gp6<tm2b(EUCOMM)Hmgu>/Gp6<tm2b(EUCOMM)Hmgu>
- Ctso (cathepsin O): Ctso<tm2b(KOMP)Wtsi>/Ctso<tm2b(KOMP)Wtsi>
- Krt25 (keratin 25): Krt25<Rgsc573>/Krt25<Rgsc573> PMID:16284798
- Rab1a (RAB1A, member RAS oncogene family): Rab1a<tm1b(KOMP)Wtsi>/Rab1a<+>
- Tgm3 (transglutaminase 3, E polypeptide): Tgm3<tm1Sjo>/Tgm3<tm1Sjo> PMID:22496784
- Ve (velvet coat): Ve/Ve<+>
- Dlx5 (distal-less homeobox 5): Dlx5/Dlx6<tm1Levi>/Dlx5/Dlx6<tm1Levi> PMID:12434331
- Sec63 (SEC63 homolog, protein translocation regulator): Sec63<tm1b(EUCOMM)Hmgu>/Sec63<+>
- Zcchc17 (zinc finger, CCHC domain containing 17): Zcchc17<em1(IMPC)Hmgu>/Zcchc17<em1(IMPC)Hmgu>
- Tmem106b (transmembrane protein 106B): Tmem106b<em1Damme>/Tmem106b<em1Damme> PMID:32160553
- Lbr (lamin B receptor): Lbr<ic>/Lbr<ic>
- Atp7a (ATPase, copper transporting, alpha polypeptide): Atp7a<Mo-ms>/Y
- Acadsb (acyl-Coenzyme A dehydrogenase, short/branched chain): Acadsb<em1(IMPC)J>/Acadsb<em1(IMPC)J>
- Nucks1 (nuclear casein kinase and cyclin-dependent kinase substrate 1): Nucks1<tm1b(EUCOMM)Hmgu>/Nucks1<tm1b(EUCOMM)Hmgu>
- Sox18 (SRY (sex determining region Y)-box 18): Sox18<Ra-Op>/Sox18<+>
- Slc52a3 (solute carrier protein family 52, member 3): Slc52a3<tm2a(KOMP)Wtsi>/Slc52a3<+>
- Actg2 (actin, gamma 2, smooth muscle, enteric): Actg2<em1(IMPC)J>/Actg2<em1(IMPC)J>
- Prss53 (serine protease 53): Prss53<em1(IMPC)Wtsi>/Prss53<em1(IMPC)Wtsi>
- Mecp2 (methyl CpG binding protein 2): Mecp2<tm1Pplt>/Y PMID:16467389
- Crb2 (crumbs family member 2): Crb2<tm1a(KOMP)Wtsi>/Crb2<+>
- Ptbp2 (polypyrimidine tract binding protein 2): Ptbp2<em1(IMPC)Hmgu>/Ptbp2<+>
- Apmap (adipocyte plasma membrane associated protein): Apmap<em1(IMPC)J>/Apmap<em1(IMPC)J>
- Dele1 (DAP3 binding cell death enhancer 1): Dele1<em2(IMPC)Ccpcz>/Dele1<em2(IMPC)Ccpcz>
- Ckb (creatine kinase, brain): Ckb<tm1.1(KOMP)Wtsi>/Ckb<tm1.1(KOMP)Wtsi>
- St6galnac3 (ST6 (alpha-N-acetyl-neuraminyl-2,3-beta-galactosyl-1,3)-N-acetylgalactosaminide alpha-2,6-sialyltransferase 3): St6galnac3<em1(IMPC)J>/St6galnac3<em1(IMPC)J>
- Trappc9 (trafficking protein particle complex 9): Trappc9<tm1a(EUCOMM)Wtsi>/Trappc9<tm1a(EUCOMM)Wtsi>
- Mhdasco7: Mhdasco7/Mhdasco7<+>
- Stx6 (syntaxin 6): Stx6<em1(IMPC)H>/Stx6<em1(IMPC)H>
- Tecpr2 (tectonin beta-propeller repeat containing 2): Tecpr2<em1(IMPC)J>/Tecpr2<em1(IMPC)J>
- Vwa5a (von Willebrand factor A domain containing 5A): Vwa5a<em1(IMPC)J>/Vwa5a<em1(IMPC)J>
- Xxylt1 (xyloside xylosyltransferase 1): Xxylt1<tm1a(EUCOMM)Hmgu>/Xxylt1<tm1a(EUCOMM)Hmgu>
- Gys2 (glycogen synthase 2): Gys2<tm1a(KOMP)Wtsi>/Gys2<tm1a(KOMP)Wtsi>
- Tgfa (transforming growth factor alpha): Tgfa<wa1>/Tgfa<wa1>
- Krt75 (keratin 75): Krt75<tm1Der>/Krt75<tm1Der> PMID:17851587
- Krt27 (keratin 27): Krt27<Re-wc>/Krt27<+>; Krt27<Re-wc>/Krt27<Re-wc>
- Bmp7 (bone morphogenetic protein 7): Bmp7<tm1.2Dgra>/Bmp7<tm1.2Dgra> PMID:19127565
- Chchd2l2 (coiled-coil-helix-coiled-coil-helix domain containing 2 like 2): Zbed5<tm1b(EUCOMM)Wtsi>/Zbed5<tm1b(EUCOMM)Wtsi>

Further genes annotated to more specific terms (126):
rgsc1816, Ctnnb1, Liph, Ctsl, Acd, Hoxc13, Hnrnph2, Slc52a2, Ppp1r12b, Wc, Fgfr2, Bltp2, Fblim1, Cd109, Sha, Cal6, AU040320, Rab3il1, Pdpn, calre, Cal8, Nup153, Polr2l, Eda, lt,
St14, pk, Vps26c, Otogl, Dok6, Rgsc851, Atp7b, Mut1231, Xmo6, Fam222a, Utp4, Trp63, Tmprss13, Rergl, Krt17, Xmo3, cls, Cimap1d, Frrs1l, Irf6, Re, Hoxc, Barx2, Fer1l4, Lef1,
Cib3, Inhba, Xmo4, Ripk3, Rgsc1130, Mcub, Rel, spc, Tuba8, Ednra, Kctd17, Syngr2, Ets2, ba, Riiad1, Cal7, Pkp1, frzl, iec, Dalir, Sp6, ro, Tecrl, Foxi3, Rgsc977,
Scarf1, Xmo2, Mocs1, Pmpca, Agbl1, Pou3f4, Cal2, Edar, Polr1c, Cal5, Fgf5, Clec3a, Chuk, Cal3, Trpv3, Mpzl3, Ficd, Klf16, Srsf5, Tbl1xr1, Mgrn1, wccw, Ascl4, Nacc1, ap,
Dsg4, Irgm2, Cux1, Nap1l5, Myl2, Ophn1, Gtf2ird1, Xmo5, gs, Scr, Ccw, Eef1b2, Ccdc184, Msx2, Gpr34, Triobp, Rgsc1475, Trmt10b, Orai1, Foxc1, ita, C1qc, Trps1, Rgsc961, Vdr,
Dgat2l6

Identifier: MP:0002098
Synonyms: abnormal contour hair morphology; abnormal sinus hair morphology; abnormal touch hair morphology; abnormal vibrissae morphology
Parent terms: is a abnormal skin adnexa morphology
Child terms with annotated genes: curly vibrissae (53); kinked vibrissae (10); wavy vibrissae (15); loss of vibrissae (6); increased vibrissae length (1); short vibrissae (22); sparse vibrissae (8); absent vibrissae (84); delayed emergence of vibrissae (2); abnormal vibrissa number (9)
